Set: sensory perception of touch (GO:0050975)
Species: Caenorhabditis elegans
Database: WormEnrichr library Coexpression Predicted GO Biological Process 2018
Set type: genes predicted for the term from their co-expression with genes already linked to it

Genes (200):
frm-3, unc-9, ptp-3, snt-7, lgc-41, kin-29, ins-3, gsa-1, eat-4, unc-80, nlp-14, npr-18, tom-1, sem-4, tyra-3, tbc-8, unc-2, tbc-16, unc-104, deg-3, sng-1, ncx-4, capa-1, gbb-1, dop-5,
tyra-2, cpna-4, scd-2, clip-1, lgc-36, mec-3, abts-3, madd-4, nmr-1, mec-12, lron-14, acy-2, gcy-8, dyn-1, tpa-1, gar-1, egl-8, cka-2, unc-17, lgc-57, egl-2, sol-1, mec-2, cdkl-1, ccb-1,
slo-2, mgl-3, cha-1, aex-2, cup-4, snt-1, unc-41, amt-3, klu-1, npr-27, tig-2, syd-1, cdka-1, tax-6, flp-9, npr-3, flp-1, snt-4, unc-36, inpp-1, lgc-4, acr-2, unc-58, sbt-1, ift-139,
kin-1, gcy-18, egl-23, unc-4, acr-12, F26E4.3, gpa-3, ncx-5, tbc-18, unc-14, acy-1, gpa-7, avr-14, mec-1, rbf-1, twk-48, mec-18, unc-7, unc-43, slo-1, unc-103, lgc-56, glc-3, daf-7, aex-3,
mec-17, mcp-1, pde-4, dop-1, flp-12, gar-2, egl-36, npr-16, dop-3, npr-28, rab-37, lgc-38, gbb-2, ptl-1, sra-12, unc-8, trp-2, twk-43, snn-1, glr-1, che-12, marc-5, egl-47, twk-17, rimb-1,
cal-4, exp-1, ckr-2, mec-10, ida-1, unc-10, gpcp-1, rab-3, jnk-1, nca-2, unc-79, cle-1, kcc-2, lite-1, unc-25, cho-1, lgc-12, rga-6, cmk-1, ckk-1, plc-1, kvs-1, ser-7, unc-18, lgc-58,
mps-1, cat-1, unc-47, srd-28, unc-77, F43C9.2, snet-1, mec-4, tag-180, bug-1, F09G8.5, unc-86, unc-13, daf-37, pdfr-1, flp-8, F21D12.3, mec-9, mec-7, irk-1, gnrr-4, dyc-1, nlp-1, lad-2, ZK470.1,
lgc-39, dat-1, tmc-1, lgc-46, cab-1, dop-2, sad-1, osm-5, acr-14, ser-2, trp-1, lgc-26, rgs-3, trk-1, qui-1, lim-4, mod-1, F10E7.9, egl-21, ubc-17, pde-1, gcy-32, daf-38, glr-5, cpna-5
